rrm1
Homo sapiens, Harmonizome dataset GeneRIF Biological Term Annotations

ribonucleotide reductase M1. This gene encodes one of two non-identical subunits that constitute ribonucleoside-diphosphate reductase, an enzyme essential for the production of deoxyribonucleotides prior to DNA synthesis in S phase of dividing cells. It is one of several genes located in the imprinted gene domain of 11p15.5, an important tumor-suppressor gene region. Alterations in this region have been associated with the Beckwith-Wiedemann syndrome, Wilms tumor, rhabdomyosarcoma, adrenocrotical carcinoma, and lung, ovarian, and breast cancer. This gene may play a role in malignancies and disease that involve this region. [provided by RefSeq, Jul 2008] (NCBI Entrez Gene Database, 6240)

Set type: biological term
Association: gene-biological term associations from literature-supported statements describing functions of genes
Measurement: association by literature curation

Genes (22):
ABCB1, PTEN, RRM2, ERCC1, ELAVL1, GSTP1, VHL, RRM2B, CELF1, TARDBP, PTGS2, CDA, HCFC1, EGFR, BRCA1, TOP2A, RRM1, SSB, LARP6, SLC29A1, SLC28A3, THAP1
